GO term: organelle
Species: Caenorhabditis elegans
Database: Gene Ontology annotations
Description: Organized structure of distinctive morphology and function. Includes the nucleus, mitochondria, plastids, vacuoles, vesicles, ribosomes and the cytoskeleton, and prokaryotic structures such as anammoxosomes and pirellulosomes. Excludes the plasma membrane.
Identifier: GO:0043226
Parent terms: is a cellular anatomical structure
Child terms with annotated genes: organellar ribosome (66); membrane-bounded organelle (5430); membraneless organelle (1733); intracellular organelle (5768); extracellular organelle (3); organelle lumen (850); organelle membrane contact site (9); postsynaptic specialization (28)
Aspect: cellular component
Further genes annotated only to more specific terms: 6013
Evidence codes: IDA direct assay; IEA electronic annotation

Genes annotated directly (1):
- alx-1 (Apoptosis-linked gene 2-interacting protein X 1): located in, IDA PMID:21183797

Genes annotated directly: located in, IEA (8):
- sup-17 (Disintegrin and metalloproteinase domain-containing protein 10 homolog)
- M04F3.4 (EF-hand domain-containing protein)
- C50C3.5 (putative calcium-binding protein C50C3.5)
- sma-1 (Spectrin beta chain)
- dbn-1 (DreBriN 1/DreBriN-like (where Drebrin is from Developmentally REgulated BRaIN protein) family homolog)
- oxi-1 (Ubiquitin-protein ligase E3B)
- snx-13 (PX domain-containing protein;PXA domain-containing protein;Sorting nexin-13)
- rps-9 (Small ribosomal subunit protein uS4)
